Organism: Homo sapiens
Source: Enrichr library Rare Diseases GeneRIF Gene Lists
Set type: genes associated with a disease
Resource: https://www.ncbi.nlm.nih.gov/gene/about-generif

Genes (15):
CNTNAP2 BTBD9 MEIS1 AUTS2 TEF IMMP2L PTPRD MAP2K5 NOS1 MAOA MIR330 SKOR1 RBFOX1 MAOB NTS

Gene set: Restless legs syndrome susceptibility to 5
